Set: LU-134-A
Species: Homo sapiens
Database: Harmonizome dataset COSMIC Cell Line Gene CNV Profiles
Description: A immortal human cell line cell that has the characteristics: Small cell carcinoma, classic type. See Lu-134-B. (Cell Line Ontology, CLO_0050028)
Set type: cell line
Association: gene-cell line associations by copy number variation of gene across cell lines
Measurement: copy number variation by microarray

High copy number (190):
LOC728040, AFP, SLC4A4, ALB, ANKRD17, GC, COX18, AFM, DCK, ADAMTS3, NPFFR2, PLEKHG4B, NSUN2, LRRC14B, SRD5A1, SDHA, CLPTM1L, AHRR, LOC100506688, MIR4457, IRX2-DT, PDCD6, NKD2, CCDC127, IRX4,
IRX2, UBE2QL1, MIR4635, SLC12A7, EXOC3-AS1, MIR4454, EXOC3, TPPP, MIR4456, SLC9A3-OT1, LINC02145, MED10, SLC6A19, SLC9A3, LOC100996325, MIR4277, MRPL36, CEP72, TRIP13, NDUFS6, LPCAT1, SDHAP3, LOC728613, IRX1, ADAMTS16,
CFAP90, SLC6A18, SLC6A3, TERT, MTRR, CMBL, FASTKD3, MARCHF6, ATPSCKMT, CCT5, ROPN1L-AS1, DAP, ZDHHC11, ROPN1L, ANKRD33B, DROSHA, TARS1, MIR4636, C5orf22, LOC729506, MIR4458, BASP1-AS1, BASP1, NPR3, LOC100506548,
PRKAA1, RPL37, RXFP3, RETREG1, SUB1, CARD6, LOC340113, TAS2R1, ZNF622, SNORD72, MARCHF11, SEMA5A, SNORD123, TTC33, MYO10, PTGER4, LOC401177, C7, AMACR, PLCXD3, C1QTNF3, MROH2B, SLC45A2, ANKH, EGFLAM,
GDNF, OTULINL, GDNF-AS1, LIFR, C6, C9, MIR4637, FYB1, SPEF2, RICTOR, LOC100130744, NUP155, MIR3650, DAB2, SLC1A3, EGFLAM-AS4, CPLANE1, IL7R, WDR70, DNAH5, EGFLAM-AS2, ANXA2R, TRIO, ZBTB35, GHR,
RIMOC1, CCL28, LOC100132356, CAPSL, LOC100506639, OSMR, LOC646719, FBXO4, LOC648987, HMGCS1, LOC153684, OXCT1, NIPBL, SKP2, UGT3A1, LMBRD2, MRPS30, C5orf34, MIR580, CCDC152, PAIP1, FBXL7, RANBP3L, TMEM267, UGT3A2,
SELENOP, DNAJC21, AGXT2, BRIX1, HCN1, TTC23L, PRLR, FGF10, RAD1, RAI14, NNT, LOC340107, RASSF6, LINC00417, ANKRD20A9P, LINC00442, RNU6-52P, TUBA3C, TENT4A, MIR4278, LOC442132, BRD9, ADCY2, ZFR, MTMR12,
MIR4279, ADAMTS12, LOC285692, GOLPH3, PDZD2, CTNND2, LSP1P3, CDH6, PRDM9, CDH10, PMCHL1, CDH9, CDH12, CDH18, GUSBP1

Low copy number (13):
CHRNA7, MAST4, ULK4P1, CHRFAM7A, LINC02249, PTEN, ELOVL2-AS1, PRR20D, PRR20E, PRR20B, HCG4B, CES1P1, ALG1L2
